Organism: Homo sapiens
Source: Rat Genome Database disease ontology annotations
Evidence codes: EXP inferred from experiment; IAGP association of genotype and phenotype; IDA direct assay; ISO sequence orthology

Genes annotated directly (5):
- BECN1 (beclin 1): ISO PMID:21490676
- CSF3 (colony stimulating factor 3): treatment, IDA PMID:24316388
- IFNA2 (interferon alpha 2): EXP from CTD PMID:15980766
- MT-ND1 (mitochondrially encoded NADH dehydrogenase 1): IAGP PMID:17454741
- NOS3 (nitric oxide synthase 3): susceptibility, IAGP PMID:16633797

Further genes annotated to more specific terms (7):
- GP1BA (glycoprotein Ib platelet subunit alpha)
- NTRK2 (neurotrophic receptor tyrosine kinase 2)
- ITGB3 (integrin subunit beta 3)
- F5 (coagulation factor V)
- MTHFR (methylenetetrahydrofolate reductase)
- CRP (C-reactive protein)
- ACE (angiotensin I converting enzyme)

Disease: anterior ischemic optic neuropathy
Ischemic injury to the OPTIC NERVE which usually affects the OPTIC DISK (optic neuropathy, anterior ischemic) and less frequently the retrobulbar portion of the nerve (optic neuropathy, posterior ischemic). The injury results from occlusion of arterial blood supply which may result from TEMPORAL ARTERITIS; ATHEROSCLEROSIS; COLLAGEN DISEASES; EMBOLISM; DIABETES MELLITUS; and other conditions. The disease primarily occurs in the sixth decade or later and presents with the sudden onset of painless and usually severe monocular visual loss. Anterior ischemic optic neuropathy also features optic disk edema with microhemorrhages. The optic disk appears normal in posterior ischemic optic neuropathy. (Glaser, Neuro-Ophthalmology, 2nd ed, p135)
Identifier: DOID:12010
Synonyms: ischemic optic neuropathies; ischemic optic neuropathy; optic nerve ischemia; posterior ischemic optic neuropathy
Parent terms: is a vascular disease; is a optic nerve disease
Child terms with annotated genes: non-arteritic anterior ischemic optic neuropathy (7)
